Organism: Homo sapiens
Source: Human Phenotype Ontology gene annotations

Genes with this phenotype in their diseases (1):
- MYH3 (myosin heavy chain 3): contractures, pterygia, and variable skeletal fusions syndrome 1B (OMIM:618469, 10/10)

Phenotype: Fused thoracic vertebrae
A congenital anomaly characterized by a joining (fusion) of two or more thoracic vertebral bodies with one another.
Identifier: HP:0030039
Parent terms: is a Vertebral fusion
